Gene list: tpcn2
Organism: Homo sapiens
Source: Harmonizome dataset GeneRIF Biological Term Annotations
Set type: biological term
Association: gene-biological term associations from literature-supported statements describing functions of genes
Measurement: association by literature curation
two pore segment channel 2. This gene encodes a putative cation-selective ion channel with two repeats of a six-transmembrane-domain. The protein localizes to lysosomal membranes and enables nicotinic acid adenine dinucleotide phosphate (NAADP) -induced calcium ion release from lysosome-related stores. This ubiquitously expressed gene has elevated expression in liver and kidney. Two common nonsynonymous SNPs in this gene strongly associate with blond versus brown hair pigmentation.[provided by RefSeq, Dec 2009] (NCBI Entrez Gene Database, 219931)

Genes (2):
- ASIP (agouti signaling protein)
- TPCN2 (two pore segment channel 2)
